microRNA set: General ecto-epithelial cell
Species: Homo sapiens
Database: miEAA, Published cell specific mature

microRNAs (4):
hsa-miR-3180-3p hsa-miR-7155-3p hsa-miR-4768-5p hsa-miR-4520-3p
